Meckel syndrome 10
Caenorhabditis elegans, Alliance of Genome Resources disease annotations

A Meckel syndrome that has material basis in homozygous or compound heterozygous mutation in the B9D2 gene on chromosome 19q13.

Identifier: DOID:0061295
Synonyms: Meckel syndrome, type 10; MKS10
Parent terms: is a autosomal recessive disease; is a Joubert syndrome; is a Meckel syndrome
Evidence codes: IEA electronic annotation

Associated genes (1):
- mksr-2 (B9 domain-containing protein 2): implicated via orthology, IEA based on B9D2 (Hsa)
